# Breast Hs-578T BTO:0003885 HS578T NCI60

Organism: Homo sapiens
Source: Enrichr library ProteomicsDB 2020
Set type: proteins with high abundance in a cell line or tissue by mass spectrometry
Resource: https://www.proteomicsdb.org/

Genes (219):
POFUT2, AMOTL2, RAB11FIP5, TAGLN, CTSB, CALD1, SERPINB7, TGFB1I1, LAMB2, DVL3, RPL18, SPARC, PALLD, FBLIM1, FCER1G, TTC21B, CSRP1, SYNPO2, COL5A1, BPGM, CAP2, SYNM, CLIC4, CFL1, LMTK2,
FOXO3, CALU, PICALM, RND3, YPEL5, TPM1, CDC42EP3, SREBF2, MYL9, YAP1, TIMP3, PLS3, PLOD2, MYL6, SYNC, DPYSL4, PDLIM2, FERMT2, COL1A2, CNPY4, HSPG2, PRKD1, P4HA2, GSTM4, IL18R1,
PARVA, SAMD4A, STK25, COL6A1, WNT5A, PPP1R11, FBLN1, RALGPS2, ZEB1, PDLIM7, GPX7, COL6A3, HDLBP, TMSB4X, CUTA, CNN2, REST, ADAT1, GABARAP, KANK2, MSRB3, P4HA1, PEAK1, MANSC1, LUZP1,
FKBP7, FKBP14, CPQ, USP40, MYO5C, ZBTB2, CNN1, CNN3, POLI, CBR3, ZYX, SH3BGRL3, MYH9, WDR47, FBXO11, HSPB6, ACTN4, CASZ1, COL1A1, PHF12, ITGB8, LOX, KLC2, CDC42EP1, TNC,
SIK2, SNX14, TAX1BP3, CTHRC1, BARD1, FSTL1, DPYSL2, SELENOM, FN1, TNRC6C, LPP, CAP1, MPRIP, SASH1, FBN1, ARF4, LOXL2, TGFB2, IFT20, FAM114A1, CBFA2T2, TXNDC5, EHD2, ARHGAP31, SYDE1,
PMM1, FHL2, TPM2, SH2D4A, NAV1, COPZ2, FHL1, SH3RF1, LAMC1, ADAMTS1, PXDN, HTRA1, DNAJB4, NFIC, TPCN1, UGDH, SERPINH1, LGALS1, TNRC18, CBX6, FAAP100, PHLDB1, COL5A2, MARCKS, PLOD1,
ARHGEF17, VPS13B, MAP3K6, CYTH3, LAMB1, CTIF, LYST, DNAJC6, DDAH2, ZFP36L2, TRIM16, NFIX, EVI5, NEXN, FBXO9, C1orf198, CDK17, TCEAL1, CERCAM, RBMS1, DAPK3, SORBS3, VIM, CRTAP, DAB2,
LATS1, ANLN, SORBS2, PDLIM3, KCTD10, BCOR, KCTD9, GSTM1, YWHAZ, PXK, PLXNA2, LUM, POSTN, P3H2, RILPL1, IGFBP7, PDLIM5, NDEL1, SENP6, BCAR3, PCGF5, EIF4EBP1, DPYSL3, WWTR1, EPS8,
ACTN1, MTMR2, CBLB, AHDC1, SPECC1L, COL6A2, ANKRD54, KIF13A, GTF2IRD1, MTPN, KDM6A, LMO7, ARHGAP39, FOSL2, EML1, PHLDA2, COL4A1, DSTN, EIF5A2
